# autosomal recessive nonsyndromic deafness 16

Organism: Homo sapiens
Source: Rat Genome Database disease ontology annotations
Evidence codes: EXP inferred from experiment; IAGP association of genotype and phenotype; ISS sequence or structural similarity

An autosomal recessive nonsyndromic deafness that is characterized by prelingual onset with severe to profound, stable hearing loss and has material basis in mutation in the STRC gene on chromosome 15q15.

Genes annotated directly (1):
- STRC (stereocilin): EXP from CTD; IAGP from ClinVar; IAGP from OMIM; 9 more

Identifier: DOID:0110471
Synonyms: autosomal recessive deafness 16; AUTOSOMAL RECESSIVE NONSYNDROMIC HEARING LOSS 16; DFNB16; STRC-RELATED CONDITION; STRC-RELATED DISORDERS
Parent terms: is a autosomal recessive nonsyndromic deafness
